Organism: Mus musculus
Source: miEAA, MNDR mature

microRNAs (2):
mmu-miR-322-3p, mmu-miR-322-5p

microRNA set: Neural Tube Defects
